GO term: telomeric loop formation
Species: Sus scrofa
Database: Gene Ontology annotations
Description: The process in which linear telomeric DNA is remodeled into duplex loops, by the invasion of a 3' single-stranded overhang into the duplex region.
Identifier: GO:0031627
Synonyms: T loop biosynthesis; T loop formation; t-loop biosynthesis; t-loop formation
Parent terms: is a telomere maintenance
Aspect: biological process
Evidence codes: IBA biological aspect of ancestor; IEA electronic annotation

Genes annotated directly (2):
- TERF2 (telomeric repeat binding factor 2): involved in, IBA; IEA
- DCLRE1B (DNA cross-link repair 1B): involved in, IEA
